autosomal dominant Robinow syndrome 1
Homo sapiens, Alliance of Genome Resources disease annotations

A Robinow syndrome characterized by autosomal dominant inheritance of dysmorphic features resembling a fetal face, mesomelic limb shortening, hypoplastic external genitalia in males, and renal and vertebral anomalies that has material basis in heterozygous mutation in the WNT5A gene on chromosome 3p.

Identifier: DOID:0060766
Synonyms: DRS1; WNT5A-related condition
Parent terms: is a autosomal dominant disease; is a Robinow syndrome
Evidence codes: IAGP association of genotype and phenotype

Associated genes (1):
- WNT5A (Wnt family member 5A): implicated, IAGP
